Organism: Drosophila melanogaster
Source: Gene Ontology annotations
Aspect: biological process
Evidence codes: IBA biological aspect of ancestor; IMP mutant phenotype

Genes annotated directly (3):
- LamC (Lamin C): involved in, IBA
- yuri (yuri gagarin): involved in, IBA
- Lam (Lamin): involved in, IMP PMID:15035436; IBA

Further genes annotated to more specific terms (4):
Nup154 Nup214 Nup54 Nup93-1

GO term: protein localization to nuclear envelope
A process in which a protein is transported to, or maintained at, a location within a nuclear envelope.
Identifier: GO:0090435
Synonyms: protein localization in nuclear envelope
Parent terms: is a protein localization to nucleus
Child terms with annotated genes: protein localization to nuclear inner membrane (3); protein localization to nuclear pore (1)
